Organism: Bos taurus
Source: Gene Ontology annotations
Aspect: molecular function
Evidence codes: IBA biological aspect of ancestor; IDA direct assay; IEA electronic annotation; ISS sequence or structural similarity

Genes annotated directly (6):
- MIA3 (MIA SH3 domain ER export factor 3): enables, IEA; ISS
- LRP1: enables, IBA; IEA
- AMN (amnion associated transmembrane protein): enables, IBA; IEA
- ANXA6 (annexin A6): enables, IDA PMID:21672540
- SURF4 (surfeit 4): enables, ISS
- STBD1 (starch binding domain 1): enables, IBA; IEA

Genes annotated directly: enables, IBA (4):
- CNIH1
- CNIH4
- CSMD2 (CUB and Sushi multiple domains 2)
- ILRUN (inflammation and lipid regulator with UBA-like and NBR1-like domains)

Genes annotated directly: enables, IEA (12):
CD44, CUBN, HMMR, IGF2R, LYVE1, M6PR, SCARB2, SDC1, SORL1, STAB2, TM9SF4, VLDLR

Further genes annotated to more specific terms (39):
- ABCA1 (ATP binding cassette subfamily A member 1)
- ABCA7 (ATP binding cassette subfamily A member 7)
- ACKR4
- CD163 (CD163 molecule)
- CD163L1 (CD163 molecule-like 1)
- CD36 (CD36 molecule (CD36 blood group))
- CXCL16 (C-X-C motif chemokine ligand 16)
- E1B813
- EGFEM1 (EGF like and EMI domain containing 1)
- ENDOU (endonuclease, poly(U) specific)
- ENPP1 (ectonucleotide pyrophosphatase/phosphodiesterase 1)
- ENPP2 (ectonucleotide pyrophosphatase/phosphodiesterase 2)
- FOLR1
- G3N3C5
- ILDR1
- LDLR
- LOC101905453
- LOC518526
- LRP10
- LRP6
- LRP8
- MARCO
- MEGF11 (multiple EGF like domains 11)
- MEGF6 (multiple EGF like domains 6)
- MSR1
- OLR1
- PRG4 (proteoglycan 4)
- SCARA5
- SCARB1
- SCARF1
- SCARF2
- SSC5D
- STAB1 (stabilin 1)
- TEX261 (testis expressed 261)
- TFR2
- TFRC
- VTN (vitronectin)
- WC-7 (WC1 isolate CH149)
- WC1 (BoWC1.1)

GO term: cargo receptor activity
Binding specifically to a substance (cargo) to deliver it to a transport vesicle. Cargo receptors span membranes (for instance the plasma membrane or the endoplasmic reticulum membrane), binding simultaneously to cargo molecules and coat adaptors, to efficiently recruit the cargo molecules to nascent vesicles.
Identifier: GO:0038024
Parent terms: is a molecular_function
Child terms with annotated genes: transferrin receptor activity (2); scavenger receptor activity (28); alpha-2 macroglobulin receptor activity (1); apolipoprotein receptor activity (2); lipoprotein particle receptor activity (13); folic acid receptor activity (1); ferritin receptor activity (1); COPII receptor activity (1)
